rhodopsin mediated signaling pathway (GO:0016056)
Danio rerio, FishEnrichr library GO Biological Process GeneRIF Predicted zscore

Set type: genes predicted for the term from their co-expression with genes already linked to it

Genes (85):
nrl aurka guca1ab.1 ncaph epb41l5 gas2l3 ccnb2 hs3st3l opn4.1 uhrf1 anln ncor1 nme2a rarab ncapd2 pde6c micall2a vsx1 thrb hmmr inab opn1lw2 six3b scrib mylipa
smarca4a tnpo2a micall2b opn1lw1 slc25a25a lmo7b pax6b cdt1 gja10b elovl4b unc119a1 six3a kmt2a esco2 aspm camk1gb six7 sass6 cdc14aa crb2a pals1a slc17a7a buc llgl1 slc16a3b
itgb8 ndrg1b rhol piwil2 gatd3l ctnna1 epas1b prpf8 ccne1 ahctf1 brca2 ctcf pak4 prnpa chd8 chd7 acvr1l pi4kaa crb1 nucleolin sema6d cep290 dtl plxnb2a.1 slc6a9
caprin2 asz1 rbp3 stra6 irag2 myh9a gnb5b fscn2b lrp2a gspt1l
